# NACC2 (NACC family member 2)

Organism: Homo sapiens
Source: ChEA3 tissue library, cervix
Content: genes co-expressed with the factor in samples of this tissue

Co-expressed genes (300):
TMEM250, CSNK1G2, KIF26A, ATP13A2, BIN1, NCDN, TAOK2, IP6K1, WHRN, CIC, SREBF2, DVL1, ATG9A, ACAP3, USP20, CLCN7, SAPCD2, RAI1, GPC1, RABL6, NCLN, MXD4, LZTS2, CERK, STARD3,
COL5A1, ATXN7L3, HDAC5, CDR2L, AKR1C2, TAB1, GNA11, MTSS2, WDR6, FURIN, SLC4A2, FAM53B, EPHX1, WDR81, TTLL12, CHPF, PDF, PWWP2B, MAPK7, FBXL19, LRRC61, SCX, SNRNP70, GLIS1, MIB2,
GTPBP6, NT5DC2, SLC52A2, NELFB, EEIG1, MRTFA, PGAP6, TBX15, DVL2, SDF4, KIAA2013, CDIPT, KIF1C, SCRIB, LMNA, MAN1B1, TMEM132A, MAP3K3, SQSTM1, ZDHHC8, THEM6, NR2F6, PIP5K1C, CXXC5, TRIP6,
PKN3, MBD3, ZNF512B, BEGAIN, MGAT4B, TMEM201, STK25, SELENOO, CLSTN1, CEP131, BORCS6, TRIM28, GUK1, ECE1, PTOV1, ANAPC2, SGSM3, ANKRD52, AMH, CLUH, SIX5, NSMF, PNPLA6, TADA3, ZNF598,
SLC2A4RG, DMPK, TKT, ZC3H7B, G6PD, C1orf159, THRA, LRP5, FBXW5, ADAMTS10, DPP7, GHDC, ZNF628, FLYWCH1, TBC1D13, MYO1C, PHETA2, TP53I13, ABCD1, EPHB4, TRABD, UNKL, DGCR2, AGRN, FAM133A,
HMX2, MZT2B, POLRMT, CHST8, LSS, POLR2A, ZNF592, MEF2D, HSF1, PPP5C, REXO1, STEAP3, AGAP3, NACC1, CD276, FBRSL1, B4GALT2, CLPTM1, OSBPL5, RAB11FIP3, USP19, SOX12, SLC38A12, MIGA2, CUEDC1,
MADD, SCAP, ADAT3, SPSB3, CALR, FSCN1, USP5, PTMS, ZMYND19, SAC3D1, TMEM259, PHRF1, SSBP4, WFS1, DAGLA, PPP1R12C, ABCC1, KLC2, VPS18, BRAT1, NDOR1, LMF2, ZBTB4, FBRS, MAP2K7,
VASN, ZNF503, ZBTB47, TRAF7, MAP3K10, CDKN1C, CTNS, RNF40, PCBP4, CCR10, SLC39A13, TCF3, MINK1, PTGES2, LRP3, LRRC45, UBXN6, PITX2, HNRNPUL2-BSCL2, HDAC7, DAPK3, SNAI3, ENDOG, PRR12, U2AF2,
CYB5R3, PTPN23, ACLY, RP11-434D2.10, GORASP1, BMP1, LIMS2, SLC27A4, DAZAP1, NKX3-2, PLOD1, STK11IP, CAPN15, RPUSD1, PANX2, FLOT2, H1-10, SCAF1, ABCA2, ARMCX2, DHCR7, MTCH1, SBF1, GPR17, RALGDS,
CYP2D8P, STRN4, INPPL1, MTA1, ZNF865, FN3KRP, ATAD3A, PLEKHM2, IRF2BP1, CTDSP1, UBA1, KLF13, LTBP3, TMEM115, ABL1, DHX30, PCSK9, SCARA3, LRRC24, ZFTRAF1, SACK1H, AXIN1, REPIN1, SNAPC4, TNK2,
CFAP119, FOXK2, ARHGDIA, HCN2, IER5L, SLC38A10, TESK1, RP4-583P15.15, PTBP1, FBXL14, HCFC1, SUN2, CAVIN3, TRADD, EDIL3, MEGF8, COL4A3, DCAF15, ATP2A3, CHLSN, ZNF787, DHCR24, ZNF703, MAZ, TUSC1,
SPINK6, TUB, EP300, HYAL2, INO80E, NPR1, NPDC1, ZNF282, TSSK5P, CELSR3, SCARB1, TCAP, JUND, INPP5E, DCLK2, ACTN4, ADGRE5, PCYT2, SREBF1, UBE2O, CDIP1, JPH2, ZNRF2P1, ARHGEF10L, GIT1
